microRNA set: regulation of voltage-gated potassium channel activity involved in ventricular cardiac muscle cell action potential repolarization (GO:1903760)
Species: Homo sapiens
Database: miEAA, GO Annotations indirect mature

microRNAs (3):
- hsa-miR-21-5p
- hsa-miR-218-5p
- hsa-miR-9-3p
